Organism: Rattus norvegicus
Source: Gene Ontology annotations
Aspect: biological process
Evidence codes: IEA electronic annotation; ISO sequence orthology; ISS sequence or structural similarity

Genes annotated directly (9):
- Bax (BCL2 associated X, apoptosis regulator): involved in, IEA
- Cln8 (CLN8, transmembrane ER and ERGIC protein): acts upstream of or within, ISO
- Mfn2 (mitofusin 2): involved in, ISS; ISO
- Pex5 (peroxisomal biogenesis factor 5): acts upstream of or within, ISO
- Plscr3 (phospholipid scramblase 3): involved in, ISS; ISO
- Prelid3b (PRELI domain containing 3B): involved in, IEA; ISO
- Snca (synuclein alpha): acts upstream of or within, ISO
- Stard7 (StAR-related lipid transfer domain containing 7): involved in, IEA; ISO
- Timm50: involved in, IEA; ISO

Further genes annotated to more specific terms (47):
- Afg3l1 (AFG3 (ATPase family gene 3)-like 1)
- Afg3l2 (AFG3 like matrix AAA peptidase subunit 2)
- Agk (acylglycerol kinase)
- Apoo (apolipoprotein O)
- Apool (apolipoprotein O-like)
- Apool2 (apolipoprotein O-like 2)
- Bid (BH3 interacting domain death agonist)
- Chchd10 (coiled-coil-helix-coiled-coil-helix domain containing 10)
- Chchd3 (coiled-coil-helix-coiled-coil-helix domain containing 3)
- Chchd6 (coiled-coil-helix-coiled-coil-helix domain containing 6)
- Cibar1 (CBY1 interacting BAR domain containing 1)
- Cox18 (cytochrome c oxidase assembly factor COX18)
- Dnajc11 (DnaJ heat shock protein family (Hsp40) member C11)
- Ghitm (growth hormone inducible transmembrane protein)
- Immt
- Letm1 (leucine zipper and EF-hand containing transmembrane protein 1)
- Maip1 (matrix AAA peptidase interacting protein 1)
- Micos10 (mitochondrial contact site and cristae organizing system subunit 10)
- Micos13 (mitochondrial contact site and cristae organizing system subunit 13)
- Mims1
- Moap1 (modulator of apoptosis 1)
- Mtch1 (mitochondrial carrier 1)
- Mtch2 (mitochondrial carrier 2)
- Mtx1 (Metaxin 1)
- Myc (MYC proto-oncogene, bHLH transcription factor)
- Ndufa13 (NADH:ubiquinone oxidoreductase subunit A13)
- Nme3 (NME/NM23 nucleoside diphosphate kinase 3)
- Oma1 (OMA1 zinc metallopeptidase)
- Opa1 (OPA1, mitochondrial dynamin like GTPase)
- Oxa1l
- Romo1 (reactive oxygen species modulator 1)
- Samm50 (SAMM50 sorting and assembly machinery component)
- Slc25a46 (solute carrier family 25, member 46)
- Tafazzin (tafazzin, phospholipid-lysophospholipid transacylase)
- Timm10
- Timm10b
- Timm13
- Timm22
- Timm29
- Timm8a1
- Timm9
- Tmem11 (transmembrane protein 11)
- Tmem126a (transmembrane protein 126A)
- Tomm22
- Tomm40
- Tomm70
- Uqcc3 (ubiquinol-cytochrome c reductase complex assembly factor 3)

GO term: mitochondrial membrane organization
A process that is carried out at the cellular level which results in the assembly, arrangement of constituent parts, or disassembly of a mitochondrial membrane, either of the lipid bilayer surrounding a mitochondrion.
Identifier: GO:0007006
Synonyms: mitochondrial membrane organisation
Parent terms: is a mitochondrion organization; is a membrane organization
Child terms with annotated genes: inner mitochondrial membrane organization (41); outer mitochondrial membrane organization (8); protein insertion into mitochondrial membrane (14)
